Organism: Xenopus laevis
Source: Alliance of Genome Resources disease annotations
Evidence codes: IEA electronic annotation

Associated genes (2):
- fgfr3.L (fibroblast growth factor receptor 3 (achondroplasia, thanatophoric dwarfism) L homeolog): implicated via orthology, IEA based on FGFR3 (Hsa)
- fgfr3.S (fibroblast growth factor receptor 3 (achondroplasia, thanatophoric dwarfism) S homeolog): implicated via orthology, IEA based on FGFR3 (Hsa)

Disease: camptodactyly-tall stature-scoliosis-hearing loss syndrome
A syndrome characterized by camptodactyly, tall stature, scoliosis, and hearing loss that has material basis in partial loss of function in the FGFR3 gene on chromosome 4p16.
Identifier: DOID:0111160
Synonyms: camptodactyly, tall stature, and hearing loss syndrome; CATSHLS; CATSHL syndrome; FGFR3-RELATED CATSHL SYNDROME
Parent terms: is a autosomal genetic disease; is a bone development disease; is a syndrome; is a Hearing Loss; is a Congenital Hand Deformities
